Organism: Homo sapiens
Source: Enrichr library Rare Diseases AutoRIF ARCHS4 Predictions
Set type: genes associated with a disease
Resource: https://amp.pharm.mssm.edu/geneshot/

Genes (200):
A2M, ABL1, ACSM5, ACSS3, ACTN4, ADH6, AFM, AGT, AGXT, AHCY, AHSG, AKT1S1, ALB, ALDH4A1, AMBP, ANKRD52, ANO6, AOX1, AP3D1, APLP2, APOA2, APOA5, APOC1, APOC4-APOC2, APOH,
ARHGAP35, ASGR1, ASGR2, ATRN, BAG6, BCAR1, BOK, C2, C3, C4A, C4BPA, C5, C8A, C8B, CALR, CARM1, CDC42BPB, CDC42EP1, CERS2, CFB, CFI, CHPF, CLPTM1, CLUH, CNOT12,
COL18A1, CPB2, CTNNA1, CTNND1, CYP2C8, CYP2E1, CYP4A11, DAG1, DDB1, DPYS, EIF4G1, EPB41L2, EPHB4, EPHX1, ERF, F11, F2, F7, F9, FGA, FGB, FGFR4, FGG, FGL1, FKBP10,
FNDC3B, FTCD, GALNT2, GANAB, GCN1, GJB1, GLUD1, GPT2, GTF3C1, H6PD, HDLBP, HGD, HGFAC, HPD, HPN, HPR, HPX, HSD17B6, HUWE1, HYOU1, INF2, ITGB5, ITIH1, ITIH2, ITIH3,
ITIH4, KHSRP, KIF1C, LAMB1, LAMB2, LAMC1, LMNB2, LONP1, LRP1, LRP5, LRRC59, LSS, MAT1A, MBL2, MGAT4B, MLEC, MOGS, MST1, MST1P2, MYO1C, NAGLU, NDST1, NECTIN2, NFE2L1, NID1,
NOMO1, NOMO2, NOP9, NUCB1, OAF, ORM1, ORM2, P4HB, PAH, PC, PCYT2, PDIA4, PDIA6, PLG, PLOD1, PLXNB2, POFUT1, POR, PROC, PRODH2, PTBP1, PTK7, PXDC1, RAD23B, RRBP1,
SAA4, SCAF1, SDF4, SEC16B, SEC61A1, SELENON, SEMA4G, SERPINA1, SERPINA11, SERPINA4, SERPINA5, SERPINA7, SERPINC1, SERPIND1, SERPINF1, SERPINF2, SERPINH1, SH3BP4, SH3PXD2A, SHB, SLC12A4, SLC2A2, SLC38A3, SLC39A14, SLC39A7,
SLC4A2, SMG5, SMLR1, SNX33, SORBS3, SPSB1, SPTBN1, SUPT6H, SURF4, TAOK2, TF, TJP2, TM9SF4, TMEM63B, TRIP10, TSPAN9, UBFD1, UBR4, UGT2B10, UGT2B7, VAV2, VTN, WWC2, ZC3H7B, ZDHHC5

Set: Congenital diaphragmatic hernia
